Organism: Homo sapiens
Source: Harmonizome dataset GDSC Cell Line Gene Expression Profiles
Set type: cell line
Association: gene-cell line associations by differential expression of gene across cell lines
Measurement: gene expression by microarray

High expression (183):
SMAD2, C8G, TNFSF15, CYC1, GMDS, ARHGAP26, PMM2, OPLAH, LANCL1, SCRIB, TESC, CEP170B, CCDC51, GMPPB, FA2H, EBAG9, SEC23B, PRODH, ENTPD6, ARHGAP1, MRPS18A, FUT3, UNC93B1, ZNF696, MRPL2,
RASSF7, ERN2, RNASE4, FUT6, ZBTB7A, VPS28, DENND1A, ASCC1, SNX27, LHPP, TFB1M, DPM3, ABCG1, ARFIP2, SLC35A1, TMEM62, TRIM10, SRC, CANT1, PSCA, PLEKHB2, PLAAT3, PTP4A1, B4GALT1, AQP5,
CLCN3, SIRT7, OR7E37P, VASP, CDK2AP2, PBLD, SLC39A4, TUBAL3, TIAM2, KANK3, TMEM92, GSTCD, SYNGR3, GAK, ATP2A2, SLC9A1, AQP3, TM4SF5, HOXC10, POU4F3, RNF19B, SEMA3B, INSL4, CASP9, TCN1,
CYP2C18, IMPACT, APEH, TFF1, ATP5F1D, ITPA, PCK2, ABLIM1, PNPLA2, GPAA1, PART1, SEMA4G, GUCY2C, MUC13, MTA2, SLC67A1, ALDH9A1, EDF1, TJP3, BCS1L, NPDC1, COQ4, MTMR11, PYGB, GFER,
GAS2L1, KLF2, MRPL4, REEP4, ATP1B1, TIPRL, DNAJA3, NBEAL2, MANSC1, PMM1, GFUS, ZDHHC24, SPDEF, HYAL1, MST1R, BAG1, IDUA, PNPO, ECI1, E2F4, POLM, EPHB3, GALNT7, S100A14, PER2,
WWP2, PLA2G4A, SULT2B1, FDXR, TSPAN15, SERHL2, TEX264, SFT2D2, SPAG1, PIGT, CXCL3, EPS8L1, AURKA, CARD14, CIB1, WDR18, CDH17, PPP3CA, ITPK1, TRIM15, ETHE1, HMBS, YWHAZ, HSD11B2, GAST,
G6PC3, CDHR5, COX15, GPR153, MUC1, OAS1, HOXC11, PYCR1, HDGF, PTGES2, RBCK1, MRPL52, ASIC1, NDUFS2, MRPL24, FGFR4, SCYL3, SLC52A2, PTK6, MSLN, CACNB2, TMEM161A, COASY, GPX2, BCO1,
PIWIL1, MINK1, DCPS, SLC44A4, TBC1D22A, TNFRSF10B, NR4A2, RDH5

Low expression (183):
CEP170, HSPH1, ZNF273, TBL1XR1, DAPK3, BRD7, TEX15, CASD1, CLOCK, PTPN13, SLC5A3, CGGBP1, FNBP1, PHLDB1, CHST5, FMO4, ITCH, UGCG, ADAP2, FAM50B, PCDH7, PSG1, RB1CC1, CUL1, KRABD4,
UBA2, CCDC88A, ANK1, HIP1, RPP30, FXR1, EPM2AIP1, LOC642236, TPST1, ZNF117, TMEM131L, UBE2NL, SKIC3, DPT, BFAR, MYO5A, MFGE8, ASB8, GATAD1, POLR3E, MAN2A1, NUP214, CEPT1, FBRS, TNKS2,
GNAS, FLNA, ZFP30, SRGAP2, SCN1B, SMAD5, ZNF175, P3H1, HTRA2, KMT5A, HEXA, CRYAB, RIGI, DRD2, FPR1, PHTF1, IFIT3, GRPR, TP53BP1, TM6SF1, PPP1R12B, IGFBP5, PPP2R2B, DUSP5, AKAP12,
FAM117A, ALPL, TXNDC9, SPART, ADORA2B, EPS15, MLH1, IPO7, IK, DEGS1, CRHR1, GPRC5B, SCAPER, FER, NOL11, AIPL1, TPRKB, NEO1, MAP4K2, ATP6V1G2, LARP7, NIPSNAP2, KIF3C, SLC43A3, TAF7,
SNX10, TOGARAM1, TUBD1, ELOVL5, ERBIN, CHRNA5, EHMT1, EFL1, EFHC1, ARMCX2, NR3C1, YEATS2, BLMH, ROR2, ANKRD26, MINDY1, SPAG16, SCPEP1, GREB1, TNS1, DENND2A, PTPRG, SMC6, EHD3, CAMK2B,
ZNF675, KLRC4, NOTCH4, KCNMB4, KIF2A, ZNF606, DROSHA, GBP1, XIST, PLIN2, SLC30A10, BAG2, GLRX, TUBA1A, KCTD12, MX1, MATN1, SCUBE3, MBTPS2, SERPINH1, DDO, BAHCC1, EFR3B, TMEFF1, MCF2L2,
EDNRB, PPP1R9A, IKZF3, RTN4, ETV7, CLEC11A, OSBPL9, ZNF460, FASTKD2, DENND5A, TBX1, TCEAL1, ASAP1-IT1, PURA, USP11, RPL11, SULT4A1, SMAP1, BMP1, LINC02249, RERE, MPV17, ASAP1, LSM3, ADRB2,
ZKSCAN8, GAMT, TRA2A, CD36, ST3GAL6, PNPLA3, KIFAP3, GSDMB

Set: 23132-87
